Beta vulgaris: curated Gene Ontology annotations
Source: UniProt-GOA
Evidence codes: EXP inferred from experiment; IDA direct assay; IMP mutant phenotype; ISS sequence or structural similarity; NAS non-traceable author statement

ATP biosynthetic process (biological process, GO:0006754)
- ATPA (ATP synthase subunit alpha, mitochondrial): involved in, NAS PMID:8358823

pigment biosynthetic process (biological process, GO:0046148)
- DODA (4,5-DOPA dioxygenase extradiol): involved in, IDA PMID:22270561

GTPase activity (molecular function, GO:0003924)
- O23755 (Elongation factor 2): enables, ISS

alpha-1,4-glucosidase activity (molecular function, GO:0004558)
- O04931 (Alpha-glucosidase): enables, IMP PMID:7766184

cytochrome-c oxidase activity (molecular function, GO:0004129)
- COX1 (Cytochrome c oxidase subunit 1): enables, ISS
- COX2 (Cytochrome c oxidase subunit 2): enables, ISS

fructan beta-(2,6)-fructosidase activity (molecular function, GO:0033949)
- 6-FEH (Fructan 6-exohydrolase): enables, EXP PMID:14617070

methionine adenosyltransferase activity (molecular function, GO:0004478)
- SAMS2 (S-adenosylmethionine synthase 2): enables, ISS
- SAMS1 (S-adenosylmethionine synthase 1): enables, ISS

stizolobate synthase activity (molecular function, GO:0050297)
- DODA: enables, IDA PMID:22270561

cytoplasm (cellular component, GO:0005737)
- O23755: located in, ISS

extracellular region (cellular component, GO:0005576)
- P85983 (Pollen allergen Beta v 1): located in, ISS
- O04931: located in, ISS

mitochondrial inner membrane (cellular component, GO:0005743)
- COX1: located in, ISS
- COX2: located in, ISS

mitochondrion (cellular component, GO:0005739)
- ATPA: located in, NAS PMID:8358823

proton-transporting ATP synthase complex (cellular component, GO:0045259)
- ATPA: part of, NAS PMID:8358823
